Organism: Danio rerio
Source: Gene Ontology annotations
Aspect: biological process
Evidence codes: IMP mutant phenotype

Genes annotated directly (1):
- yjefn3 (YjeF N-terminal domain containing 3): acts upstream of or within, IMP PMID:23719382

GO term: membrane raft distribution
The process that establishes the spatial arrangement of membrane rafts within a cellular membrane.
Identifier: GO:0031580
Synonyms: lipid raft distribution
Parent terms: is a membrane raft organization; is a membrane raft localization
